Gene list: timothy syndrome
Species: Homo sapiens
Database: Harmonizome dataset DISEASES Text-mining Gene-Disease Association Evidence Scores
Description: An autosomal dominant disease that is characterized by cardiac, hand/foot, facial, and neurodevelopmental features. The two forms are type 1 (classic) and type 2, a rare form caused by mutations in a transcript variant of CACNA1C. (Human Disease Ontology, DOID_0060173)
Set type: disease
Association: gene-disease associations from automated text-mining of biomedical literature
Measurement: association by text-mining

Genes (31):
CACNA1C UPP2 CACNB2 CACNA2D1 KCNQ1 SCN4B KCNE1 KCNH2 CAV1 SCN5A FSTL1 CACNA1H PTBP2 ANK2 KCNN3 RIPK4 KCNE2 MYEF2 PTBP1 ATP1A2 KCNJ2 CASQ2 RYR2 CAV3 SCN1A
CACNA1A TYRO3 CALM3 CALM2 CALM1 CREB1
